Organism: Homo sapiens
Source: ChEA3 tissue library, liver
Content: genes co-expressed with the factor in samples of this tissue

Co-expressed genes (300):
RANBP2, CBX5, NSD1, MSH6, ANAPC1, CEP97, SMCHD1, KDM3B, SF3B3, CNOT1, USP34, RLIM, CEP192, BIRC6, XPO4, TOP2B, PRR14L, KDM5A, HEATR1, NIPBL, AHCTF1, CCNT1, NUP153, TTF2, FUBP1,
SBNO1, SETD2, VPS13C, XPO1, PDS5A, ICE1, CKAP5, USP37, CLASP2, POLA1, BRCA2, RICTOR, DHX9, UBR5, TPR, NUP205, HELLS, KNTC1, CEP295, MYCBP2, TICRR, BRIP1, DICER1, SCAF8, G3BP1,
AQR, MMS22L, ZNF207, RFWD3, RIF1, ALMS1, USP24, POU2F1, PIKFYVE, DIP2B, BRWD3, APC, TOPBP1, ZNF460, SETX, CHD4, POMK, TASOR, TRIP12, LCOR, SMARCC1, GPATCH2L, UBR1, NF1, DMXL1,
ARID2, WDHD1, CPAP, DHX15, POLQ, PRKDC, LARS1, DCAF16, USP9X, CPSF2, HUWE1, NAA15, HERC2, CAND1, MIB1, CHD8, UTP20, BLM, SMC2, LRBA, HNRNPA1, UBXN7, DTL, SENP1, MATR3,
SMARCA5, FRYL, MSH2, GAPVD1, RBM15, PRMT1P1, RBM12B, EIF4B, KLHL11, MED13L, CENPF, DYRK1A, DDX6, FANCD2, TNKS, PCM1, ATAD2B, LMNB1, NUP98, STIL, U2SURP, ZNF407, TCERG1, RNF169, INTS2,
HIPK1, AP4E1, RAPGEF6, CEP350, CPSF6, ITPR1, CHD1, AFG2A, CDK6, STRBP, REST, NAA25, QSER1, GTF3C4, WAPL, NR2C2, TRIM33, TAS2R64P, KIF11, IREB2, TAS2R19, HNRNPU, ASPM, NCBP1, RFX7,
FER, CHEK1, MPHOSPH9, PCNX4, BAZ1B, KMT2A, CIT, TP53BP1, DYNC1H1, PHIP, NEMP1, NSD2, ZMYM4, ZZZ3, ERCC6L, FANCI, NUP160, RBL1, RABGAP1, RALGAPB, EXO1, ZGRF1, INO80, MCM8, PSMD10P1,
ATM, PDS5B, MRE11, MTR, AGO2, DHX8, ADNP2, NPM1, SLF2, TAS2R50, KIF14, TRA2B, BCLAF1, RBBP8P1, ASCC3, DDHD1, ATP6V0A2, CHML, GMPS, ZNF678, CLTC, TEX10, GEMIN5, HNRNPR, NSD3,
ZNF451, ZFC3H1, TNPO1, PCF11, KNL1, SMC3, CNTRL, EPRS1, TASOR2, WNK1, PTAR1, CIP2A, GSTCD, CDC25A, RP4-814D15.1, STRN, SP1, RBM27, ARHGAP11A, CCDC14, ZNF551, KIF24, UBR4, HAUS6, SERBP1,
ECPAS, ZFYVE26, SRSF1, MDN1, SART3, LNPEP, TNRC6B, ZNF730, KIF18A, PLK4, FNIP1, CTDSPL2, SUPT16H, RGPD8, ZNF236, BRCA1, SMAD2, NUP58, PPP6R3, DIAPH3, SMARCAD1, PUM1, FAM13B, CDCA2, SMCR8,
RP11-631M21.7, LTN1, ATP7A, PHF6, TLK2, TAF1, NCAPD2, GIGYF2, NDC1, XRCC2, TMED8, RCOR1, TGS1, ERCC6L2, VPS13B, ZFR, CLSPN, NPAT, HASPIN, KIF23, SUZ12, ZNF609, NUP133, DIDO1, TAS2R30,
POLR1A, ZNF106, YLPM1, FXR1, TAS2R15P, SHPRH, SLC39A10, VPS13A, DCP2, ZNF850, CEP128, MASTL, MYO9A, LHX4, DNA2, ORC1, RANBP17, REV3L, SUV39H2, SENP5, FANCB, PHF3, MKI67, SON, CHD7

Transcription factor: MGA (MAX dimerization protein MGA)
